microRNA set: glycerophosphocholine phosphodiesterase activity (GO:0047389)
Species: Mus musculus
Database: miEAA, GO Annotations indirect mature

microRNAs (12):
- mmu-let-7b-5p
- mmu-miR-1195
- mmu-miR-128-3p
- mmu-miR-19b-3p
- mmu-miR-301b-3p
- mmu-miR-3089-5p
- mmu-miR-30e-5p
- mmu-miR-3970
- mmu-miR-466i-3p
- mmu-miR-665-3p
- mmu-miR-690
- mmu-miR-804
